regulation of T cell chemotaxis
Canis lupus familiaris, Gene Ontology annotations

Any process that modulates the rate, frequency or extent of T cell chemotaxis. T cell chemotaxis is the directed movement of a T cell in response to an external stimulus.

Identifier: GO:0010819
Parent terms: is a regulation of lymphocyte chemotaxis; is a regulation of T cell migration
Regulates: regulates T cell chemotaxis
Child terms with annotated genes: positive regulation of T cell chemotaxis (7)
Aspect: biological process
Evidence codes: IEA electronic annotation

Genes annotated directly (1):
- CXCL10 (C-X-C motif chemokine ligand 10): involved in, IEA

Further genes annotated to more specific terms (7):
ADAM10, CCR2, CXCL13, OXSR1, STK39, WNK1, WNT5A
